asparagine transport
Bos taurus, Gene Ontology annotations

The directed movement of asparagine, alpha-aminosuccinamic acid, into, out of or within a cell, or between cells, by means of some agent such as a transporter or pore.

Identifier: GO:0006867
Parent terms: is a neutral amino acid transport; is a carboxylic acid transport; is a nitrogen compound transport
Aspect: biological process
Evidence codes: IBA biological aspect of ancestor; IEA electronic annotation; ISS sequence or structural similarity

Genes annotated directly (2):
- SLC38A3 (solute carrier family 38 member 3): involved in, IBA
- SLC38A7 (solute carrier family 38 member 7): involved in, ISS; IEA

Genes annotated directly: involved in, IEA (4):
- SLC38A2 (solute carrier family 38 member 2)
- SLC38A5 (solute carrier family 38 member 5)
- SLC38A9 (solute carrier family 38 member 9)
- SLC6A15 (solute carrier family 6 member 15)
